Relations of Homo sapiens MYF6 in curated interaction databases, through Pathway Commons

MYF6 interacts with CALM1 (HPRD) [PMID 10757985]; CALM2 (HPRD) [PMID 10757985]; CALM3 (HPRD) [PMID 10757985]; CCL1 (IntAct) [PMID 33179750]; CSRP3 (BioGRID/HPRD) [PMID 9234731]; DISC1 (IntAct/BioGRID) [PMID 28514442, 33961781]; ID1 (HPRD) [PMID 9242638]; ID2 (HPRD) [PMID 9242638]; ID3 (HPRD) [PMID 9242638]; ID4 (IntAct/BioGRID) [PMID 28514442, 33961781]; IFNA4 (IntAct) [PMID 33179750]; IFNA8 (IntAct) [PMID 33179750]; IFNL1 (IntAct) [PMID 33179750]; IL23A (IntAct) [PMID 33179750]; IL31 (IntAct) [PMID 33179750]; IRGC (IntAct/BioGRID) [PMID 28514442, 33961781]; KAT14 (IntAct/BioGRID) [PMID 28514442, 33961781]; LAMTOR5 (IntAct/BioGRID) [PMID 23414517]; LATS1 (BioGRID) [PMID 35941108]; MAPK14 (IntAct/BioGRID) [PMID 28514442, 33961781]; MBIP (IntAct/BioGRID) [PMID 28514442, 33961781]; NES (IntAct/BioGRID) [PMID 28514442, 33961781]; PF4V1 (IntAct) [PMID 33179750]; TBC1D4 (IntAct/BioGRID) [PMID 28514442, 33961781]; TCF12 (IntAct/BioGRID) [PMID 21516116, 28514442, 33961781].
MYF6 interacts with TCF3 (IntAct/BioGRID) [PMID 9242638, 28514442, 33961781]; TCF4 (IntAct/BioGRID) [PMID 28514442, 33961781]; YEATS2 (BioGRID) [PMID 33961781].